growth cone lamellipodium
Homo sapiens, Gene Ontology annotations

A thin sheetlike process extended by the leading edge of an axonal or dendritic growth cone; contains a dense meshwork of actin filaments.

Identifier: GO:1990761
Parent terms: is a lamellipodium; is a neuron projection; part of growth cone
Aspect: cellular component
Evidence codes: IEA electronic annotation

Genes annotated directly (1):
- APP (amyloid beta precursor protein): located in, IEA
